Compound: promazine
Species: Homo sapiens
Database: DSigDB
Evidence: ChEMBL activity

Targets (4):
- CYP1A2 (cytochrome P450 family 1 subfamily A member 2): AC50 6309.57 nM; AC50 1258.93 nM
- CYP2D6 (cytochrome P450 family 2 subfamily D member 6 (gene/pseudogene)): AC50 251.19 nM; AC50 50.12 nM; Potency 50.1 nM; Potency 251.2 nM
- DRD1 (dopamine receptor D1): Potency 5011.9 nM
- HIF1A (hypoxia inducible factor 1 subunit alpha): Potency 5011.9 nM
